Disease: autosomal recessive limb-girdle muscular dystrophy type 29
Species: Mus musculus
Database: Alliance of Genome Resources disease annotations
Description: An autosomal recessive limb-girdle muscular dystrophy characterized by onset of muscle weakness predominantly affecting the proximal lower limbs, although upper limb involvement also occurs that has material basis in homozygous or compound heterozygous mutation in the SNUPN gene on chromosome 15q24.
Identifier: DOID:0061134
Synonyms: LGMDR29; SNUPN DEFICIENCY MUSCULAR DYSTROPHY
Parent terms: is a autosomal recessive limb-girdle muscular dystrophy
Evidence codes: IEA electronic annotation

Associated genes (1):
- Snupn (snurportin 1): implicated via orthology, IEA based on SNUPN (Hsa)
